autosomal recessive spinocerebellar ataxia 14
Caenorhabditis elegans, Alliance of Genome Resources disease annotations

An autosomal recessive cerebellar ataxia that is characterized by delayed psychomotor development, severe early-onset gait ataxia, eye movement abnormalities, cerebellar atrophy on brain imaging, and intellectual disability and that has material basis in homozygous mutation in the SPTBN2 gene on chromosome 11q13.

Identifier: DOID:0080058
Synonyms: autosomal recessive cerebellar ataxia, spectrin-associated, 1; SCAR14; SPARCA1; spinocerebellar ataxia, SPTBN2-related
Parent terms: is a autosomal recessive cerebellar ataxia
Evidence codes: IEA electronic annotation

Associated genes (1):
- unc-70 (Spectrin beta chain): implicated via orthology, IEA based on SPTBN2 (Hsa)
